Organism: Homo sapiens
Source: miEAA, miRTarBase mature

microRNAs (26):
- hsa-miR-638
- hsa-miR-181a-5p
- hsa-miR-769-3p
- hsa-miR-3125
- hsa-miR-4732-5p
- hsa-miR-4731-5p
- hsa-miR-7843-3p
- hsa-miR-6884-5p
- hsa-miR-4505
- hsa-miR-877-5p
- hsa-miR-3674
- hsa-miR-4713-3p
- hsa-miR-665
- hsa-miR-5787
- hsa-miR-3916
- hsa-miR-6859-5p
- hsa-miR-6832-5p
- hsa-miR-4470
- hsa-miR-450b-3p
- hsa-miR-485-5p
- hsa-miR-6784-5p
- hsa-miR-4768-3p
- hsa-miR-4786-3p
- hsa-miR-6840-3p
- hsa-miR-4695-5p
- hsa-miR-5197-5p

microRNA set: CD4
